# histone deacetylase activity, hydrolytic mechanism

Organism: Canis lupus familiaris
Source: Gene Ontology annotations
Aspect: molecular function
Evidence codes: IEA electronic annotation

Catalysis of the reaction: H2O + N6-acetyl-L-lysyl-[histone] = acetate + L-lysyl-[histone].

Genes annotated directly: enables, IEA (9):
HDAC7, HDAC9, HDAC2, HDAC8, HDAC11, HDAC1, HDAC5, HDAC4, HDAC3

Identifier: GO:0141221
Synonyms: histone deacetylase activity, NAD-independent
Parent terms: is a histone deacetylase activity; is a hydrolase activity, acting on carbon-nitrogen (but not peptide) bonds, in linear amides
